positive regulation of lymphocyte migration
Homo sapiens, Harmonizome dataset GO Biological Process Annotations 2025

Any process that activates or increases the frequency, rate or extent of lymphocyte migration. (Gene Ontology, GO_2000403)

Link: http://amigo.geneontology.org/amigo/term/GO:2000403
Set type: biological process
Association: gene-biological process associations from curated gene annotations
Measurement: association by literature curation

Genes (19):
DOCK8, CCL20, PPP1R9B, TNFRSF14, CXCL12, P4HB, JAM2, CXCL10, ABL2, LGALS9, AIF1, PYCARD, RHOA, CCL21, TMEM102, ABL1, CCL5, NEDD9, APP
